Organism: Homo sapiens
Source: Enrichr library Rummagene signatures
Set type: gene sets mined from supplementary tables of open-access papers
Resource: https://rummagene.com/

Labelled down (83):
DYNLT2, GABRB1, TAS2R20, KIR3DL2, KIR3DL1, UMODL1, UPF2, UPF3B, NADK, ITGA6, TAS2R33, FAR1, LST1, TRHR, TAS2R36, KIR2DS4, TAS2R46, TSSK4, KIR2DL5B, SLC6A14, ZKSCAN3, TAAR8, ADAM15, TAS2R19, NOS1,
FUBP3, SEC24A, OSBP, PDIA6, TAS2R30, QKI, TAS2R50, IL20RB, POGLUT3, MAP4K3, TPM3, BCOR, KIR2DL3, MMP28, TAS2R43, OR10A4, TAS2R31, KIR2DS1, CLK1, RBFOX1, CLCA2, HMGCS1, LNPEP, KIR3DL3, TXNL4B,
EPB41L3, BMAL2, KIR2DP1, KIR2DS2, BZW1, NR5A1, GUCY1B1, ENTPD5, ARID5A, BRF2, SLC6A8, KIR2DL2, SYNCRIP, OR6K2, CCDC117, KIR3DP1, SERPINB7, KIR2DL5A, FKBP5, TAOK3, AGR2, KIR2DL1, PLEKHH1, MPPED1, DENND2A,
KIR2DL4, KIR3DS1, TRIM14, KIR2DS3, ZKSCAN4, TAS2R45, TNC, KIR2DS5

Gene list: PMC7386311-mmc3.xlsx-VENN DOWN-65 Common Elements In icSARS And icMERS
Study: PMC7386311
